Organism: Mus musculus
Source: miEAA, GO Annotations indirect mature

microRNAs (101):
- mmu-miR-667-3p
- mmu-miR-132-3p
- mmu-miR-146a-5p
- mmu-miR-3084-3p
- mmu-miR-23a-3p
- mmu-miR-3105-3p
- mmu-miR-466l-5p
- mmu-miR-875-5p
- mmu-miR-669m-3p
- mmu-miR-466e-5p
- mmu-miR-153-3p
- mmu-miR-149-5p
- mmu-miR-365-3p
- mmu-miR-125b-5p
- mmu-miR-181c-3p
- mmu-miR-150-5p
- mmu-miR-1264-3p
- mmu-miR-466f-3p
- mmu-miR-497a-5p
- mmu-miR-5101
- mmu-miR-15a-5p
- mmu-miR-362-3p
- mmu-miR-743b-3p
- mmu-miR-449a-5p
- mmu-miR-16-5p
- mmu-miR-466e-3p
- mmu-miR-214-3p
- mmu-miR-145a-5p
- mmu-miR-297b-3p
- mmu-miR-466a-3p
- mmu-miR-34a-5p
- mmu-miR-466c-3p
- mmu-let-7b-5p
- mmu-miR-1195
- mmu-miR-301b-3p
- mmu-miR-7b-5p
- mmu-miR-27a-3p
- mmu-miR-342-5p
- mmu-miR-324-3p
- mmu-miR-883a-5p
- mmu-miR-503-5p
- mmu-miR-195a-5p
- mmu-miR-101a-3p
- mmu-miR-139-5p
- mmu-miR-3473c
- mmu-miR-466n-3p
- mmu-miR-210-3p
- mmu-miR-26a-5p
- mmu-miR-136-5p
- mmu-miR-466i-5p
- mmu-miR-466d-3p
- mmu-miR-5123
- mmu-miR-96-5p
- mmu-miR-466p-3p
- mmu-miR-29b-1-5p
- mmu-miR-466d-5p
- mmu-miR-19b-3p
- mmu-miR-204-5p
- mmu-miR-451a
- mmu-miR-466k
- mmu-miR-155-5p
- mmu-miR-340-5p
- mmu-miR-30e-5p
- mmu-miR-3098-3p
- mmu-miR-466a-5p
- mmu-miR-3089-5p
- mmu-miR-27a-5p
- mmu-miR-351-5p
- mmu-miR-429-3p
- mmu-miR-486a-5p
- mmu-miR-7a-5p
- mmu-miR-883a-3p
- mmu-miR-883b-3p
- mmu-miR-199a-3p
- mmu-miR-1187
- mmu-miR-329-3p
- mmu-miR-467g
- mmu-miR-1199-5p
- mmu-miR-9-5p
- mmu-miR-138-5p
- mmu-miR-34b-5p
- mmu-miR-743a-3p
- mmu-miR-3110-5p
- mmu-miR-541-5p
- mmu-miR-758-3p
- mmu-miR-223-3p
- mmu-miR-1904
- mmu-miR-669b-5p
- mmu-miR-3082-3p
- mmu-miR-5098
- mmu-miR-684
- mmu-miR-182-5p
- mmu-miR-694
- mmu-miR-466p-5p
- mmu-miR-181a-5p
- mmu-miR-125a-5p
- mmu-miR-466b-3p
- mmu-miR-669f-3p
- mmu-miR-320-3p
- mmu-miR-709
- mmu-miR-3102-3p

microRNA set: protein phosphatase 2A binding (GO:0051721)
